GO term: regulation of protein secretion
Species: Homo sapiens
Database: Gene Ontology annotations
Description: Any process that modulates the frequency, rate or extent of the controlled release of a protein from a cell.
Identifier: GO:0050708
Parent terms: is a regulation of protein transport; is a regulation of secretion by cell
Regulates: regulates protein secretion
Child terms with annotated genes: negative regulation of protein secretion (66); positive regulation of protein secretion (138); regulation of insulin secretion (152); regulation of Wnt protein secretion (5); regulation of adiponectin secretion (7); regulation of secretion of lysosomal enzymes (1); regulation of renin secretion into blood stream (4); regulation of matrix metallopeptidase secretion (12)
Aspect: biological process
Evidence codes: IBA biological aspect of ancestor; IDA direct assay; IEA electronic annotation; IMP mutant phenotype; ISS sequence or structural similarity; NAS non-traceable author statement

Genes annotated directly (10):
- RHBDF1 (rhomboid 5 homolog 1): involved in, IMP PMID:18832597; IBA
- RHBDF2 (rhomboid 5 homolog 2): involved in, IBA
- INS (insulin): involved in, IDA PMID:15591776
- ARFIP1 (ARF interacting protein 1): acts upstream of or within, IDA PMID:12606037
- P3H1 (prolyl 3-hydroxylase 1): involved in, IMP (results in maturation of collagen type I trimer) PMID:17277775
- SIRT6 (sirtuin 6): involved in, IDA PMID:23552949
- SAA1 (serum amyloid A1): involved in, NAS PMID:9605178
- KRT20 (keratin 20): involved in, IEA
- DISP1 (dispatched RND transporter family member 1): involved in, ISS
- DNAJC1 (DnaJ heat shock protein family (Hsp40) member C1): involved in, IDA PMID:14668352

Further genes annotated to more specific terms (236):
AACS, ABAT, ABCA12, ABCC8, ABCG1, ACHE, ACSL4, ADAM8, ADAM9, ADCY5, ADCY8, ADORA2A, ADRA2A, ADRA2C, ADTRP, ALDOA, ALOX5, ANG, ANKRD1, APBB1, APBB3, APOE, ARF6, ARRB1, ATP13A2,
BAD, BAIAP3, BLK, BMAL1, BMP6, BMP8A, BRSK2, BSG, C1QTNF3, C2CD2L, CACNA2D1, CACNG4, CAMP, CAPN10, CARTPT, CASR, CCL5, CCN3, CD200, CD2AP, CD33, CD38, CDK16, CELA2A, CHGA,
CLOCK, CPT1A, CYP51A1, DNM1L, DOC2B, DPH3, DRD2, DRD3, DRD4, DYNLL1, EFNA5, EIPR1, ENSA, EPHA5, ERP29, EXPH5, F2R, F2RL1, FAM3D, FFAR1, FGA, FGB, FGG, FOXA2, FOXO1,
FRMD4A, G6PC2, GCG, GCK, GHRL, GIP, GIPR, GLUD1, GNAO1, GNAS, GNAZ, GOLPH3, GOLPH3L, GPER1, GPLD1, GPRC6A, HADH, HCAR2, HLA-DRB1, HMGCR, HNF1A, HNF4A, IDH2, IER3IP1, IFNG,
IGF1, IL12A, IL12B, IL13, IL1A, IL1B, IL6, IL6R, IL6ST, INHBB, IRS1, IRS2, ISL1, JAGN1, JAK2, KCNA5, KCNB1, KCNJ11, KCNK16, KLF7, LRRC8A, MCU, MIDN, MIR146A, MIR199A1,
MIR199B, MIR19A, MIR19B1, MIR29B1, MIR30C1, MIR766, MIR93, MLXIPL, MRGPRE, MTNR1B, MYH10, MYO18A, MYRIP, NADK, NEUROD1, NKX6-1, NLGN2, NMU, NNAT, NOS2, NPFF, NR0B2, NR1D1, NR1H3, NR1H4,
OPRM1, OR51E2, OSBP, OXCT1, PCK2, PDE1C, PDE8B, PDX1, PER2, PICK1, PIM3, PLA2G1B, PLA2G6, POFUT3, POFUT4, PPARD, PPARG, PPIA, PPID, PPP3CB, PRKACA, PRKACB, PRKACG, PRKCA, PRKN,
PSMD9, PTPN23, RAB11FIP1, RAB11FIP3, RAB11FIP5, RAC1, RAPGEF3, RAPGEF4, RBP4, REST, RFX3, RFX6, RPH3AL, RSAD2, SERGEF, SIRT3, SIRT4, SLC12A2, SLC16A1, SLC25A22, SLC2A2, SLC30A8, SLC8B1, SLC9B2, SNAP25,
SOX4, SRI, SRRM3, SSTR5, STX1A, STX4, STXBP4, SYBU, SYT4, SYT7, SYTL4, TARDBP, TCF7L2, TFAP2B, TGFB1, TGFB2, TGFB3, TLR2, TLR4, TM7SF3, TMED10, TMEM181, TNF, TREM2, TRPA1,
TRPM4, TRPM5, TUNAR, UCN3, UCP2, UNC13B, UQCC2, VEGFC, VPS35, WLS, ZBED6
